# Intermediate filament protein, conserved site

Organism: Homo sapiens
Source: Harmonizome dataset InterPro Predicted Protein Domain Annotations
Set type: protein domain
Association: protein-protein domain associations by sequence similarity to domain signatures
Measurement: association by computational motif search

Genes (61):
DES GFAP INA KRT1 KRT10 KRT12 KRT13 KRT14 KRT15 KRT16 KRT17 KRT18 KRT19 KRT2 KRT20 KRT222 KRT23 KRT24 KRT3 KRT31 KRT32 KRT33A KRT33B KRT35 KRT36
KRT37 KRT38 KRT39 KRT5 KRT6A KRT6B KRT6C KRT7 KRT71 KRT72 KRT73 KRT74 KRT75 KRT76 KRT77 KRT78 KRT79 KRT8 KRT81 KRT82 KRT83 KRT84 KRT85 KRT86 KRT9
LMNA LMNB1 LMNB2 LOC100653049 NEFH NEFL NEFM NES PRPH SYNM VIM

Link: https://www.ebi.ac.uk/interpro/entry/IPR018039
